Organism: Danio rerio
Source: ZFIN single-gene phenotypes, by affected structure or process
Aspect: zebrafish anatomy

Genes whose perturbation gives this phenotype (2):
- gpr137ba (G protein-coupled receptor 137Ba): (bone development increased occurrence) gpr137ba<mh107/mh107> ZDB-PUB-190608-10
- nkx3-2 (NK3 homeobox 2): (flared) nkx3-2<el802/el802> ZDB-PUB-200613-5; (increased size) nkx3-2<el802/el802> ZDB-PUB-200613-5; (increased size) nkx3-2<ua5011/ua5011> (AB) ZDB-PUB-200613-5; 1 more

Phenotype: infraorbital
Dermal bone that is situated under or posterior to the eye and associated with the infraorbital sensory canal.
Identifier: ZFA:0000376
Parent terms: is a dermal bone; part of dermatocranium; part of orbital region
